Organism: Aspergillus nidulans FGSC A4
Source: Gene Ontology annotations
Aspect: molecular function
Evidence codes: IBA biological aspect of ancestor; IEA electronic annotation

Genes annotated directly (3):
- ANIA_06528 (CAAX prenyl protease): enables, IEA
- ANIA_01700 (proteasome regulatory particle base subunit RPN2): contributes to, IEA
- ANIA_11231 (zinc metalloprotease): enables, IEA

Genes annotated directly: enables, IBA (6):
ANIA_03149 ANIA_07159 ANIA_07201 ANIA_07515 ANIA_03020 ANIA_03377

Genes annotated directly: enables, IBA; IEA (4):
ANIA_06841, pre2, pre3, pup1

Further genes annotated to more specific terms (53):
admA, admB, alp1, AN0122, AN10929, AN3393, AN7962, ANIA_00139, ANIA_00747, ANIA_00750, ANIA_00871, ANIA_01104, ANIA_01372, ANIA_01573, ANIA_01850, ANIA_02157, ANIA_02194, ANIA_02366, ANIA_02503, ANIA_02903, ANIA_02972, ANIA_03091, ANIA_03321, ANIA_03882, ANIA_03959,
ANIA_04422, ANIA_04557, ANIA_05588, ANIA_06399, ANIA_06487, ANIA_06686, ANIA_08044, ANIA_08102, ANIA_08312, ANIA_09003, ANIA_10030, ANIA_10198, ANIA_10513, ANIA_10673, atg4, atp23, bimB, casA, csnE, cym1, ddi1, dpp5, kexB, palB, pim1,
prtB, rbd2, sec11

GO term: endopeptidase activity
Catalysis of the hydrolysis of internal, alpha-peptide bonds in a polypeptide chain.
Identifier: GO:0004175
Parent terms: is a peptidase activity
Child terms with annotated genes: aspartic-type endopeptidase activity (12); cysteine-type endopeptidase activity (9); metalloendopeptidase activity (18); serine-type endopeptidase activity (20); threonine-type endopeptidase activity (4); signal peptidase activity (3)
